GO term: SCF-dependent proteasomal ubiquitin-dependent protein catabolic process
Species: Sus scrofa
Database: Gene Ontology annotations
Description: The chemical reactions and pathways resulting in the breakdown of a protein or peptide by hydrolysis of its peptide bonds, initiated by the covalent attachment of ubiquitin, with ubiquitin-protein ligation catalyzed by an SCF (Skp1/Cul1/F-box protein) complex, and mediated by the proteasome.
Identifier: GO:0031146
Synonyms: SCF-dependent proteasomal ubiquitin-dependent protein breakdown; SCF-dependent proteasomal ubiquitin-dependent protein catabolism; SCF-dependent proteasomal ubiquitin-dependent protein degradation
Parent terms: is a proteasome-mediated ubiquitin-dependent protein catabolic process
Aspect: biological process
Evidence codes: IBA biological aspect of ancestor; IEA electronic annotation

Genes annotated directly (3):
- FBXL18 (F-box and leucine rich repeat protein 18): involved in, IEA; IBA
- FBXO38 (F-box protein 38): involved in, IEA; IBA
- FBXO4 (F-box protein 4): involved in, IEA; IBA

Genes annotated directly: involved in, IEA (9):
FBXO42, FBXO3, CCNF, FBXW5, FBXW7, CUL1, KIF14, RBX1, FBXO46

Genes annotated directly: involved in, IBA; IEA (13):
FBXL3, FBXL5, FBXL2, FBXO31, BTRC, FBXO22, FBXL7, FBXL17, FBXW11, FBXO48, FBXO9, SKP1, FBXL15

Genes annotated directly: involved in, IBA (18):
A0A286ZW56, FBXL13, SKP2, FBXL21, A0A4X1V5P2, FBXL16, A0A287AB25, CUL5, FBXL22, FBXW4, CUL2, FBXO39, FBXO17, F1RI37, AMN1, FBXO44, NCCRP1, FBXL8
